microRNA set: MACROD1
Species: Homo sapiens
Database: miEAA, miRTarBase mature

microRNAs (1):
- hsa-miR-1-3p
